Organism: Homo sapiens
Source: Enrichr library GlyGen Glycosylated Proteins 2022
Set type: proteins carrying a glycan
Resource: https://www.glygen.org/

Genes (16):
CSN3 MUC5AC MUC2 NBR1 PTPRC LAMP1 MUC1 MUC4 CGA CGB3 PRG4 ZP3 MMP9 MUC5B SELPLG LAMP2

Set: G64973KT
